# Cocaine Use

Organism: Homo sapiens
Source: Harmonizome dataset DisGeNET Gene-Disease Associations
Set type: disease
Association: gene-disease associations curated from genetic association studies
Measurement: genetic association by data aggregation from genome-wide association and other genetic association studies

Genes (66):
BDNF PGPEP1 LRIT1 STARD3 MSN SLC22A3 OPRD1 GRIK1 SIGMAR1 GRM2 HSPA4 LEP TGFA DBH NR3C1 DDIAS GCG BCHE PLA2G15 ACCS SRF PRCP PENK MANEA NTNG1
CAMK2A MAOA CLOCK SLC1A2 PAM CREB1 PDE10A SELE HDAC5 SCN1A ADRA2A CRH KCTD20 SYT1 SLC6A4 PRL CHRNB3 FLVCR2 EHMT1 OPRK1 GLP1R HTR5A TPH2 ACSS2 BMP1
ZGLP1 ADRA1A TFAP2C DNMT3A KCNQ1 ADIPOQ FAAH HCRT SHCBP1 TSPO CHRNA6 ARTN SLC6A3 CDK5 CYP11A1 AGRP

Link: https://www.disgenet.org/browser/0/1/0/C3496069
